Hydrolysis Of LPC
Homo sapiens, Enrichr library Reactome Pathways 2024

Set type: genes taking part in a curated pathway
Resource: https://reactome.org/download-data

Genes (9):
GPCPD1, PLA2G15, PLA2G4A, PLA2G4B, PLA2G4C, PLA2G4D, PLA2G4E, PLA2G4F, PLBD1
